Disease: acute lymphoblastic leukemia
Species: Xenopus laevis
Database: Alliance of Genome Resources disease annotations
Description: A acute leukemia that is characterized by over production of lymphoblasts.
Identifier: DOID:9952
Synonyms: acute lymphoblastic leukaemia; acute lymphoblastic leukemia, adult; acute lymphoblastic leukemia, L1; acute lymphoblastic leukemia, L2; acute lymphoblastic leukemia, Philadelphia-positive; acute lymphocytic leukaemia
Parent terms: is a acute leukemia
Child terms with annotated genes: childhood acute lymphocytic leukemia (4); B-cell acute lymphoblastic leukemia (64); T-cell acute lymphoblastic leukemia (30)
Evidence codes: IEA electronic annotation

Associated genes (122):
- abcg2.L (ATP binding cassette subfamily G member 2 (Junior blood group) L homeolog): marker via orthology, IEA based on ABCG2 (Hsa)
- bcl2.L (B-cell CLL/lymphoma 2 L homeolog): marker via orthology, IEA based on BCL2 (Hsa)
- gnb1.L (guanine nucleotide binding protein (G protein), beta polypeptide 1 L homeolog): implicated via orthology, IEA based on GNB1 (Hsa)
- tpmt.L (thiopurine S-methyltransferase L homeolog): implicated via orthology, IEA based on TPMT (Hsa)
- abop.L: implicated via orthology, IEA based on ABO (Hsa)
- f3.S (coagulation factor III (thromboplastin, tissue factor) S homeolog): marker via orthology, IEA based on F3 (Hsa)
- dpyd.L (dihydropyrimidine dehydrogenase L homeolog): implicated via orthology, IEA based on DPYD (Hsa)
- mthfr.S (methylenetetrahydrofolate reductase (NAD(P)H) S homeolog): implicated via orthology, IEA based on MTHFR (Hsa)
- hk1.L (hexokinase 1 L homeolog): implicated via orthology, IEA based on HK1 (Hsa)
- cd79b.L (CD79b molecule L homeolog): marker via orthology, IEA based on CD79B (Hsa)
- nqo1.L (NAD(P)H dehydrogenase, quinone 1 L homeolog): implicated via orthology, IEA based on NQO1 (Hsa)
- nos3.L (nitric oxide synthase 3 L homeolog): implicated via orthology, IEA based on NOS3 (Hsa)
- cyp2b6.L (cytochrome P450 family 2 subfamily B member 6 L homeolog): implicated via orthology, IEA based on CYP2B6 (Hsa)
- crebbp.L (CREB binding protein L homeolog): implicated via orthology, IEA based on CREBBP (Hsa)
- hdac1.S (histone deacetylase 1 S homeolog): marker via orthology, IEA based on HDAC1 (Hsa)
- ttc12.L (tetratricopeptide repeat domain 12 L homeolog): implicated via orthology, IEA based on TTC12 (Hsa)
- cyba.L (cytochrome b-245 alpha polypeptide L homeolog): marker via orthology, IEA based on CYBA (Hsa)
- kdm6a.S (lysine demethylase 6A S homeolog): implicated via orthology, IEA based on KDM6A (Hsa)
- nup214.L (nucleoporin 214 L homeolog): implicated via orthology, IEA based on NUP214 (Hsa)
- gstt1.L (glutathione S-transferase theta 1 L homeolog): implicated via orthology, IEA based on GSTT1 (Hsa)
- xrcc1.S (X-ray repair complementing defective repair in Chinese hamster cells 1 S homeolog): implicated via orthology, IEA based on XRCC1 (Hsa)
- fas.S (Fas cell surface death receptor S homeolog): marker via orthology, IEA based on FAS (Hsa)
- gnb1.S (guanine nucleotide binding protein (G protein), beta polypeptide 1 S homeolog): implicated via orthology, IEA based on GNB1 (Hsa)
- cyp1a1.S (cytochrome P450 family 1 subfamily A member 1 S homeolog): implicated via orthology, IEA based on CYP1A1 (Hsa)
- cd86.L (T-lymphocyte activation antigen CD86 L homeolog): marker via orthology, IEA based on CD86 (Hsa)
- nras.L (neuroblastoma RAS viral (v-ras) oncogene homolog L homeolog): implicated via orthology, IEA based on NRAS (Hsa)
- tal1.L (T-cell acute lymphocytic leukemia 1 L homeolog): implicated via orthology, IEA based on TAL1 (Hsa)
- cast.L (calpastatin L homeolog): marker via orthology, IEA based on CAST (Hsa)
- xrcc1.L (X-ray repair complementing defective repair in Chinese hamster cells 1 L homeolog): implicated via orthology, IEA based on XRCC1 (Hsa)
- flt3.L (fms related tyrosine kinase 3 L homeolog): implicated via orthology, IEA based on FLT3 (Hsa)
- tyms.L (thymidylate synthetase L homeolog): implicated via orthology, IEA based on TYMS (Hsa)
- hdac4.L (histone deacetylase 4 L homeolog): marker via orthology, IEA based on HDAC4 (Hsa)
- abo.4.L (ABO, alpha 1-3-N-acetylgalactosaminyltransferase and alpha 1-3-galactosyltransferase gene 4 L homeolog): implicated via orthology, IEA based on ABO (Hsa)
- cd86.S (T-lymphocyte activation antigen CD86 S homeolog): marker via orthology, IEA based on CD86 (Hsa)
- gh1.L (growth hormone 1 L homeolog): implicated via orthology, IEA based on GH1 (Hsa)
- hdac1.L (histone deacetylase 1 L homeolog): marker via orthology, IEA based on HDAC1 (Hsa)
- bax.L (BCL2-associated X protein L homeolog): implicated via orthology, IEA based on BAX (Hsa)
- gsr.L (glutathione reductase L homeolog): marker via orthology, IEA based on GSR (Hsa)
- ifng.L (interferon gamma L homeolog): implicated via orthology, IEA based on IFNG (Hsa)
- gpx1.L (glutathione peroxidase 1 L homeolog): implicated via orthology, IEA based on GPX1 (Hsa)
- cast.S (calpastatin S homeolog): marker via orthology, IEA based on CAST (Hsa)
- hdac2.L (histone deacetylase 2 L homeolog): marker via orthology, IEA based on HDAC2 (Hsa)
- tal1.S (T-cell acute lymphocytic leukemia 1 S homeolog): implicated via orthology, IEA based on TAL1 (Hsa)
- gpi.S (glucose-6-phosphate isomerase S homeolog): marker via orthology, IEA based on GPI (Hsa)
- pax5.S (paired box 5 S homeolog): implicated via orthology, IEA based on PAX5 (Hsa)
- tert.L (telomerase reverse transcriptase L homeolog): marker via orthology, IEA based on TERT (Hsa)
- myc.S (MYC proto-oncogene, bHLH transcription factor S homeolog): marker via orthology, IEA based on MYC (Hsa)
- abo.2.L (ABO, alpha 1-3-N-acetylgalactosaminyltransferase and alpha 1-3-galactosyltransferase gene 2 L homeolog): implicated via orthology, IEA based on ABO (Hsa)
- ikzf1.L (IKAROS family zinc finger 1 L homeolog): implicated via orthology, IEA based on IKZF1 (Hsa)
- bcl2.S (B-cell CLL/lymphoma 2 S homeolog): marker via orthology, IEA based on BCL2 (Hsa)
- gstp1.L (glutathione S-transferase pi 1 L homeolog): implicated via orthology, IEA based on GSTP1 (Hsa)
- kdm2b.S (lysine (K)-specific demethylase 2B S homeolog): marker via orthology, IEA based on KDM2B (Hsa)
- cfb.L (complement factor B L homeolog): implicated via orthology, IEA based on CFB (Hsa)
- il10.S (interleukin 10 S homeolog): marker via orthology, IEA based on IL10 (Hsa)
- ikzf1.S (IKAROS family zinc finger 1 S homeolog): implicated via orthology, IEA based on IKZF1 (Hsa)
- gh1.S (growth hormone 1 S homeolog): implicated via orthology, IEA based on GH1 (Hsa)
- ifng.S (interferon gamma S homeolog): implicated via orthology, IEA based on IFNG (Hsa)
- hmga2.S (high mobility group AT-hook 2 S homeolog): implicated via orthology, IEA based on HMGA2 (Hsa)
- aicda.S (activation-induced cytidine deaminase S homeolog): marker via orthology, IEA based on AICDA (Hsa)
- cfb.S (complement factor B S homeolog): implicated via orthology, IEA based on CFB (Hsa)
- snrpe.L (small nuclear ribonucleoprotein polypeptide E L homeolog): marker via orthology, IEA based on SNRPE (Hsa)
- il10.L (interleukin 10 L homeolog): marker via orthology, IEA based on IL10 (Hsa)
- itpa.S (inosine triphosphatase S homeolog): implicated via orthology, IEA based on ITPA (Hsa)
- crebbp.S (CREB binding protein S homeolog): implicated via orthology, IEA based on CREBBP (Hsa)
- cyp2d6.S (ytochrome P450 family 2 subfamily D member 6 S homeolog): implicated via orthology, IEA based on CYP2D6 (Hsa)
- hk1.S (hexokinase 1 S homeolog): implicated via orthology, IEA based on HK1 (Hsa)
- tal2.S (T-cell acute lymphocytic leukemia 2 S homeolog): implicated via orthology, IEA based on TAL2 (Hsa)
- eng.L (endoglin L homeolog): marker via orthology, IEA based on ENG (Hsa)
- krasl.L (KRAS proto-oncogene, GTPase like L homeolog): implicated via orthology, IEA based on KRAS (Hsa)
- pax5.L (paired box 5 L homeolog): implicated via orthology, IEA based on PAX5 (Hsa)
- aicda.L (activation-induced cytidine deaminase L homeolog): marker via orthology, IEA based on AICDA (Hsa)
- cyba.S (cytochrome b-245 alpha polypeptide S homeolog): marker via orthology, IEA based on CYBA (Hsa)
- krasl.S (KRAS proto-oncogene, GTPase like S homeolog): implicated via orthology, IEA based on KRAS (Hsa)
- ercc1.L (excision repair cross-complementation group 1 L homeolog): implicated via orthology, IEA based on ERCC1 (Hsa)
- kdm6a.L (lysine demethylase 6A L homeolog): implicated via orthology, IEA based on KDM6A (Hsa)
- csf3.L (colony stimulating factor 3 L homeolog): implicated via orthology, IEA based on CSF3 (Hsa)
- eng.S (endoglin S homeolog): marker via orthology, IEA based on ENG (Hsa)
- hmga2.L (high mobility group AT-hook 2 L homeolog): implicated via orthology, IEA based on HMGA2 (Hsa)
- irf4.S (interferon regulatory factor 4 S homeolog): implicated via orthology, IEA based on IRF4 (Hsa)
- dntt.L (DNA nucleotidylexotransferase L homeolog): marker via orthology, IEA based on DNTT (Hsa)
- tcn2.L (transcobalamin 2 L homeolog): marker via orthology, IEA based on TCN2 (Hsa)
- gstm1.S (glutathione S-transferase mu 1 S homeolog): implicated via orthology, IEA based on GSTM1 (Hsa)
- ccnd1.S (cyclin D1 S homeolog): marker via orthology, IEA based on CCND1 (Hsa)
- gfi1b.L (growth factor independent 1B transcription repressor L homeolog): marker via orthology, IEA based on GFI1B (Hsa)
- irf4.L (interferon regulatory factor 4 L homeolog): implicated via orthology, IEA based on IRF4 (Hsa)
- fga.L (fibrinogen alpha chain L homeolog): marker via orthology, IEA based on FGA (Hsa)
- mtr.L (5-methyltetrahydrofolate-homocysteine methyltransferase L homeolog): implicated via orthology, IEA based on MTR (Hsa)
- itpa.L (inosine triphosphatase L homeolog): implicated via orthology, IEA based on ITPA (Hsa)
- dnmt3a.L (DNA (cytosine-5-)-methyltransferase 3 alpha L homeolog): implicated via orthology, IEA based on DNMT3A (Hsa)
- bax.S (BCL2-associated X protein S homeolog): implicated via orthology, IEA based on BAX (Hsa)
- hdac2.S (histone deacetylase 2 S homeolog): marker via orthology, IEA based on HDAC2 (Hsa)
- dnmt3a.S (DNA (cytosine-5-)-methyltransferase 3 alpha S homeolog): implicated via orthology, IEA based on DNMT3A (Hsa)
- myc.L (MYC proto-oncogene, bHLH transcription factor L homeolog): marker via orthology, IEA based on MYC (Hsa)
- fga.S (fibrinogen alpha chain S homeolog): marker via orthology, IEA based on FGA (Hsa)
- mthfr.L (methylenetetrahydrofolate reductase (NAD(P)H) L homeolog): implicated via orthology, IEA based on MTHFR (Hsa)
- f3.L (coagulation factor III (thromboplastin, tissue factor) L homeolog): marker via orthology, IEA based on F3 (Hsa)
- ercc2.L (excision repair cross-complementation group 2 L homeolog): implicated via orthology, IEA based on ERCC2 (Hsa)
- ephx1.S (epoxide hydrolase 1, microsomal (xenobiotic) S homeolog): implicated via orthology, IEA based on EPHX1 (Hsa)
- bcr.S (BCR, RhoGEF and GTPase activating proteinS homeolog): implicated via orthology, IEA based on BCR (Hsa)
- tm9sf2.S (transmembrane 9 superfamily member 2 S homeolog): marker via orthology, IEA based on TM9SF2 (Hsa)
- tm9sf2.L (transmembrane 9 superfamily member 2 L homeolog): marker via orthology, IEA based on TM9SF2 (Hsa)
- cyp3a5.L (cytochrome P450 family 3 subfamily A member 5 L homeolog): implicated via orthology, IEA based on CYP3A5 (Hsa) | marker via orthology, IEA based on CYP3A5 (Hsa)
- dhfr.L (dihydrofolate reductase L homeolog): marker via orthology, IEA based on DHFR (Hsa) | implicated via orthology, IEA based on DHFR (Hsa)
- kdm3b.L (lysine (K)-specific demethylase 3B L homeolog): marker via orthology, IEA based on KDM3B (Hsa)
- abo.3.L (ABO, alpha 1-3-N-acetylgalactosaminyltransferase and alpha 1-3-galactosyltransferase gene 3 L homeolog): implicated via orthology, IEA based on ABO (Hsa)
- kdm2b.L (lysine (K)-specific demethylase 2B L homeolog): marker via orthology, IEA based on KDM2B (Hsa)
- abcg2.S (ATP binding cassette subfamily G member 2 (Junior blood group) S homeolog): marker via orthology, IEA based on ABCG2 (Hsa)
- kdm3b.S (lysine (K)-specific demethylase 3B S homeolog): marker via orthology, IEA based on KDM3B (Hsa)
- gpx1.S (glutathione peroxidase 1 S homeolog): implicated via orthology, IEA based on GPX1 (Hsa)
- bcr.L (BCR, RhoGEF and GTPase activating protein L homeolog): implicated via orthology, IEA based on BCR (Hsa)
- cyp1a1.L (cytochrome P450 family 1 subfamily A member 1 L homeolog): implicated via orthology, IEA based on CYP1A1 (Hsa)
- flt3.S (fms related tyrosine kinase 3 S homeolog): implicated via orthology, IEA based on FLT3 (Hsa)
- hdac4.S (histone deacetylase 4 S homeolog): marker via orthology, IEA based on HDAC4 (Hsa)
- tcn2.S (transcobalamin 2 S homeolog): marker via orthology, IEA based on TCN2 (Hsa)
- nbn.L (nibrin L homeolog): implicated via orthology, IEA based on NBN (Hsa)
- mtrr.L (5-methyltetrahydrofolate-homocysteine methyltransferase reductase L homeolog): implicated via orthology, IEA based on MTRR (Hsa)
- gpi.L (glucose-6-phosphate isomerase L homeolog): marker via orthology, IEA based on GPI (Hsa)
- ephx1.L (epoxide hydrolase 1, microsomal (xenobiotic) L homeolog): implicated via orthology, IEA based on EPHX1 (Hsa)
- csf3.S (colony stimulating factor 3 S homeolog): implicated via orthology, IEA based on CSF3 (Hsa)
- snrpe.S (small nuclear ribonucleoprotein polypeptide E S homeolog): marker via orthology, IEA based on SNRPE (Hsa)
- ccnd1.L (cyclin D1 L homeolog): marker via orthology, IEA based on CCND1 (Hsa)
- abcc2.L (ATP binding cassette subfamily C member 2 L homeolog): implicated via orthology, IEA based on ABCC2 (Hsa)

Further genes annotated to more specific terms (60):
- akr1c3.L (aldo-keto reductase family 1, member C3 L homeolog)
- cbl.L (Cbl proto-oncogene, E3 ubiquitin protein ligase L homeolog)
- cd40.L (CD40 molecule, TNF receptor superfamily member 5 L homeolog)
- dkc1.L (dyskeratosis congenita 1, dyskerin L homeolog)
- cxcr4.L (C-X-C motif chemokine receptor 4 L homeolog)
- pdgfra.L (platelet derived growth factor receptor alpha L homeolog)
- tp53.S (tumor protein p53 S homeolog)
- brd2.S (bromodomain containing 2 S homeolog)
- jak1.L (Janus kinase 1 (a protein tyrosine kinase) L homeolog)
- rpl5.L (ribosomal protein L5 L homeolog)
- abl1.L (ABL proto-oncogene 1, non-receptor tyrosine kinase L homeolog)
- pecam1.S (platelet and endothelial cell adhesion molecule 1 S homeolog)
- cxcr4.S (C-X-C motif chemokine receptor 4 S homeolog)
- ctla4.S (cytotoxic T-lymphocyte associated protein 4 S homeolog)
- f13a1.S (coagulation factor XIII, A1 polypeptide S homeolog)
- il6.L (interleukin 6 L homeolog)
- cd40lg.L (CD40 ligand (TNF superfamily, member 5, hyper-IgM syndrome) L homeolog)
- il6.S (interleukin 6 S homeolog)
- foxp3.S (forkhead box P3 S homeolog)
- jak1.S (Janus kinase 1 (a protein tyrosine kinase) S homeolog)
- tnf.L (tumor necrosis factor L homeolog)
- foxp3.L (forkhead box P3 L homeolog)
- tp53.L (tumor protein p53 L homeolog)
- ctcf.L (CCCTC-binding factor L homeolog)
- ctla4.L (cytotoxic T-lymphocyte associated protein 4 L homeolog)
- abl1.S (ABL proto-oncogene 1, non-receptor tyrosine kinase S homeolog)
- tes.S (testin LIM domain protein S homeolog)
- myb.L (MYB proto-oncogene, transcription factor L homeolog)
- pecam1.L (platelet and endothelial cell adhesion molecule 1 L homeolog)
- gnas.S (GNAS complex locus S homeolog)
- ms4a1.L (membrane spanning 4-domains A1 L homeolog)
- tlx1.L (T cell leukemia homeobox 1 L homeolog)
- bcl11a.S (BCL11A, BAF complex component S homeolog)
- ctcf.S (CCCTC-binding factor S homeolog)
- apoe.L (apolipoprotein E L homeolog)
- ccdc50.S (coiled-coil domain containing 50 S homeolog)
- gnas.L (GNAS complex locus L homeolog)
- il1b.L (interleukin 1 beta L homeolog)
- il1b.S (interleukin 1 beta S homeolog)
- btk.L (Bruton tyrosine kinase L homeolog)
- tes.L (testin LIM domain protein L homeolog)
- apoe.S (apolipoprotein E S homeolog)
- rpl11.L (ribosomal protein L11 L homeolog)
- bcl11a.L (BCL11A, BAF complex component L homeolog)
- cd40.S (CD40 molecule, TNF receptor superfamily member 5 S homeolog)
- f13a1.L (coagulation factor XIII, A1 polypeptide L homeolog)
- cbl.S (Cbl proto-oncogene, E3 ubiquitin protein ligase S homeolog)
- tlx1.S (T cell leukemia homeobox 1 S homeolog)
- ccdc50.L (coiled-coil domain containing 50 L homeolog)
- tnf.S (tumor necrosis factor S homeolog)
- cd40lg.S (CD40 ligand (TNF superfamily, member 5, hyper-IgM syndrome) S homeolog)
- jak3.L (Janus kinase 3 (a protein tyrosine kinase, leukocyte) L homeolog)
- pdgfra.S (platelet derived growth factor receptor alpha S homeolog)
- lyl1.S (lymphoblastic leukemia associated hematopoiesis regulator 1 S homeolog)
- lyl1.L (lymphoblastic leukemia associated hematopoiesis regulator 1 L homeolog)
- notch1.L (notch 1 receptor L homeolog)
- myb.S (MYB proto-oncogene, transcription factor S homeolog)
- rpl11.S (ribosomal protein L11 S homeolog)
- notch1.S (notch 1 receptor S homeolog)
- rpl5.S (ribosomal protein L5 S homeolog)
